Organism: Schizosaccharomyces pombe
Source: Gene Ontology annotations
Aspect: biological process
Evidence codes: IBA biological aspect of ancestor; IEA electronic annotation

Genes annotated directly (3):
- adf1 (cofilin): involved in, IEA; IBA
- aip1 (actin cortical patch component Aip1): involved in, IBA
- twf1 (twinfilin): involved in, IBA

GO term: actin filament depolymerization
Disassembly of actin filaments by the removal of actin monomers from a filament.
Identifier: GO:0030042
Synonyms: actin depolymerization
Parent terms: is a actin polymerization or depolymerization; is a protein depolymerization
